Organism: Homo sapiens
Source: Rat Genome Database disease ontology annotations
Evidence codes: IAGP association of genotype and phenotype; IEP expression pattern; ISO sequence orthology

Genes annotated directly (3):
- CXCL8 (C-X-C motif chemokine ligand 8): IEP PMID:31365117
- HLA-DQB1 (major histocompatibility complex, class II, DQ beta 1): susceptibility, IAGP PMID:23710940
- BST2 (bone marrow stromal cell antigen 2): ISO PMID:25053563

Disease: chikungunya
A viral infectious disease that results in infection located in joint, has material basis in Chikungunya virus (Alphavirus chikungunya), which is transmitted by Aedes mosquito bite. The infection has symptom fever, has symptom arthralgia, and has symptom maculopapular rash.
Identifier: DOID:0050012
Synonyms: chikungunya fever; Chikungunya Virus Infection; Chikungunya Virus Infections
Parent terms: is a Alphavirus Infections
